E2F4 (part 4 of 4)
Homo sapiens, Harmonizome dataset ENCODE Transcription Factor Targets

E2F transcription factor 4, p107/p130-binding. The protein encoded by this gene is a member of the E2F family of transcription factors. The E2F family plays a crucial role in the control of cell cycle and action of tumor suppressor proteins and is also a target of the transforming proteins of small DNA tumor viruses. The E2F proteins contain several evolutionally conserved domains found in most members of the family. These domains include a DNA binding domain, a dimerization domain which determines interaction with the differentiation regulated transcription factor proteins (DP), a transactivation domain enriched in acidic amino acids, and a tumor suppressor protein association domain which is embedded within the transactivation domain. This protein binds to all three of the tumor suppressor proteins pRB, p107 and p130, but with higher affinity to the last two. It plays an important role in the suppression of proliferation-associated genes, and its gene mutation and increased expression may be associated with human cancer. [provided by RefSeq, Jul 2008] (NCBI Entrez Gene Database, 1874)

Link: http://www.ncbi.nlm.nih.gov/gene/1874
Set type: transcription factor
Association: target gene-transcription factor associations by binding of transcription factor near transcription start site of gene
Measurement: transcription factor DNA-binding by ChIP-seq

Genes, continued:
MRS2, CASP3, HAUS8, PSMC1, CAMK4, FNDC11, RAB31, CFAP61, RNU11, ATG7, PROM1, MED28, CFAP299, HNRNPF, CALHM5, LIMA1, NUDT8, SNORD58B, SAMM50, FAM241A, GANAB, NFATC2, PHOSPHO1, SMARCAD1, CEP83,
CFAP20, MEGF10, CCNO, KIF13A, LARP1B, LIPA, RUBCNL, SMARCAL1, CD300E, HEATR3, LRRC20, METTL6, COG6, MRI1, HDAC5, COX7B, MORN1, MSL1, KANSL1, PRDX2, OR10A5, ARL2-SNX15, DNAJB1, CDAN1, CHORDC1,
GAL3ST2, COPS7A, GALNT12, PPP1R21, DENND1B, HMBS, ALKBH8, ANKRD1, BTF3, BCAS3, MTRES1, ARID1B, LINC00471, RBM15B, MCM10, TSLIG3C, CALCOCO1, CDK8, PDCD4, EMC4, COL19A1, PTPRO, LASP1, KLHDC3, PPP2R1B,
KHSRP, CDC40, PDLIM1, RASSF6, ABLIM3, SLC35F2, SACM1L, LOC100505782, CDK4, MDC1, MTPN, MANEA, PLEKHM3, FBXO30, C19orf25, MIR212, MIR3646, KLHL41, CLCN7, BORA, HOXC9, GNAZ, FUT8, H4C16, CDIN1,
JARID2, RRAGA, PDE12, NEURL1B, CAPNS1, MTFMT, CAPRIN2, HIP1, NSMCE4A, CDC42EP2, MELTF-AS1, GCDH, PSMB7, SIRT2, LMBR1L, NFKBIE, PLCXD1, DNAAF3, BCKDK, RIN3, LUM, NEK10, CYB561, MIR4738, S100A3,
ANKRD13C-DT, CDCP2, RHBDL1, EDC4, RECQL4, AURKA, AGBL3, C10orf88, GORASP2, RPP21, CNPY3, S100A4, LOC730668, PCNX1, SLC31A2, OSGIN1, GGA3, APEX1, LIAT1, IDE, PHAX, PHF10, MIR4453HG, METTL1, MAOB,
H2AC15, MTX1, CCDC88A, MYL6B, CDC42BPG, RAP2A, SEH1L, MPG, LTBP2, SH3D19, HLTF, FKBP10, DBT, SLAIN2, NEU1, ART5, ILDR1, JOSD2, HSPB3, LAMP1, IARS1, CIMIP2C, PHF21A, PCCB, RAB2A,
FAN1, CBX8, NME4, SCAND1, GEN1, CCDC50, MIR4754, SF3B2, CHMP7, KAT8, EFNA1, SLX4, DSC3, ROR1, RBBP5, PJA1, GPRC5B, MBOAT1, RNF181, RAD21-AS1, APIP, SMIM13, GTF3C1, CPNE1, CHD9,
RBM34, SMPDL3A, KATNA1, NXPE2, CCDC85C, GLIPR1, ATP6V0D1, NDUFB6, IQCF1, GPR108, MIR99AHG, PCDH15, MRPS30, PLCB4, C1RL, ITGA11, RHOQ, SNORA26, ITFG1, PYCR1, AP4B1, PGM1, H2BC15, USF3, HS6ST3,
GOT1, P2RY13, SLC61A1, FLVCR2, FUBP1, PPL, CLMB, GGN, PSPH, PNKP, PSD3, B3GAT1-DT, BBS9, CTSB, MIR604, POLR2I, DHRS4, MIR548AA2, KRTAP20-3, CYTH1, FZD8, SNHG15, PFKFB4, SLC25A33, BRI3,
EXOSC9, ATG9A, VSIR, ARHGEF1, LOC100128398, GHDC, NUDT1, C5orf15, RNMT, RPL15, RNPC3, ABTB1, ACSL3, RPS24, APOBEC3B, GNG10, FASTK, H4C9, ANAPC10, SCARA5, RBPJ, COCH, CD38, MIR3921, NUP58,
SNN, PLEKHO2, KCTD3, PYGO1, CIROZ, LOC257396, CCNJL, MIR4740, FOXA3, PRG4, LOC728752, COMMD5, LOC100289361, IP6K1, H2AC13, COX6A1, SNORA64, PPP1R14B, EMC10, LRRC46, GPNMB, NAAA, PHC1, MSL3, CD247,
GMIP, SIDT2, SLC35G2, PRDX3, BBS12, GON7, DPP8, SERPINB3, CES2, HACL1, HADHB, ATP4B, C1QTNF6, EIF4EBP3, CCDC142, ABHD17B, TMEM272, AKAIN1, GNPDA1, EPPIN-WFDC6, LRP12, SNORD113-4, FAM184A, RNF114, MTRFR,
MIR18A, RNF187, CCDC157, HOXA4, NCAPG, MAPK1, HOXD12, HNRNPUL2, GABPA, GNS, LYPLA1, MIR4647, MED10, PPM1D, EFCAB11, KYNU, AMBN, GJD3, MIR23C, SDHAF2, SPMIP7, MIR659, CSNK2B, RCBTB2, MAU2,
ARHGAP18, MOV10L1, MAP4K2, MRM2, MAF, KMT2E, MIR577, RPS6KB1, CD70, SLF2, DIPK1A, MIR3618, FBLIM1, LOC100506844, FGF22, RAVER1, RRP1B, AGGF1, FOXJ2, RPL36A-HNRNPH2, PCK1, LINC02817, ARFRP1, MTX2, PNPT1,
GGTA1P, ANKEF1, SH3KBP1, CLTA, GEMIN5, N4BP2L2, PPIL2, MT1F, MICU1, DNAJC24, SESN1, LOC100129518, MSRB1, MIR4521, SHBG, AP1S2, CFHR5, BNIP1, MSN, MIR2113, FAM204A, LOC81691, AGT, SERPINB6, POMGNT2,
SNORD114-27, DNER, BOD1L1, E2F4, HIBADH, GPAT3, GARIN5A, GSTM1, EHBP1L1, PSME3IP1, RBM15, LOC146513, FERMT1, SNORA7A, SMAD2, INSR, MIR4657, PRPF8, ISG20L2, MIR193B, FGF1, MS4A15, IER2, GPN3, METTL17,
DUSP4, NAA30, CKLF-CMTM1, MRTFA, CPOX, FUT4, RBM28, FLVCR1-DT, DCLRE1C, FAM219A, HYAL3, NDUFA7, DCP1B, CDK19, CFHR4, MIR4280, AGO3, MOCS1, CPD, CDCP1, QSOX2, LYRM2, PRPF40B, BUD13, SDC2,
RRM2, CSGALNACT2, APLF, RHOJ, FNIP1, SAMD9, NDUFB9, CCT7, LMO4, S100A12, EIF2S2, DCBLD1, MSH2, PKD2L2, SART3, AHCY, OCLN, HELZ, ALDH1L1, MIR661, ANGPTL4, ARL6, MRPS18A, NUP88, MIR3184,
PPP6R1, ARHGAP5, UQCC5, CHKB, ATP5MF-PTCD1, LOC100130992, MIR155, BCL2L2-PABPN1, SLC35F5, SLC8B1, F2RL1, LOC440028, H2AC12, ALG10B, LOC645166, PRKAB1, MIR564, IL5RA, MATR3, ANP32B, CTBP1-DT, EGR2, CMTR1, CARD6, SNORD109A,
PPP1R35, RPRD1A, MANBA, PCNX4, EIF2B3, QTRT1, CCN3, ESYT3, N4BP3, C5orf34, PNPLA6, DAGLA, SLC25A22, EDNRA, ACTR8, MREG, POLN, RP1L1, NELL2, PET117, RAD54L2, ARHGAP19-SLIT1, NEK11, NR4A1, BZW1,
DDX19B, GTPBP3, CABLES1, PHLDB3, PLA2G15, NOP53, ADPRH, GSTO1, NADK, KIF5A, MIR4741, EDRF1, HTR1A, ARRB1, NT5E, HDDC2, TENT5C, SLC7A5, LOC728743, ERMAP, SLC22A23, MIR4302, MTPAP, SHOC2, NUP85,
DNAJC18, LOC100507577, CRISP3, TSLIG3A, REPS2, CD8A, EIF3C, EML4, RAB9B, RNF20, NR1H2, LCLAT1, SARS1, DYNC1I2, GRAMD1C, FRG1BP, MTIF3, LARS2, HNRNPUL1, FZD2, RBKS, ITCH, MIR4279, CNPPD1, HDGF,
MAP3K8, BMP10, SNED1, MECP2, MIR646HG, ACBD3, MIR3926-2, ARMC7, CBR1, MAT2B, CNOT10, ERCC6, EEF1A1, CD74, LYPD3, CYSTM1, RCN2, EPHX1, ATP5F1B, KAT7, SNORD48, EFCAB14, DTWD1, IDH3B, LUC7L3,
POM121C, NMU, EML6, MIR9-3, CENPF, NKTR, RNF135, PIERCE1, MAT2A, PCLAF, PAICS, SNIP1, NAB1, AK4, FKBP9, NHP2, EIF4H, ADAM15, CEP85L, RBSN, HYPK, ACAD11, AMER1, CLCN6, DYNC2LI1,
KRTAP20-2, GPC2, RBX1, NAPEPLD, DNAH14, AMZ2, LINC00472, ADNP2, GPATCH3, BRPF1, METTL22, PIP4K2C, NRCAM, RHOU, MCM5, CACNB2, UQCC6, RGS9, KIFC1, CACTIN, EPG5, POGK, GTPBP4, GCH1, MPND,
PREP, ANGPTL3, NAP1L2, RGS2, SH3BGR, MIR3912, SNORD12, MPHOSPH8, PARP16, ADGRL1, RNU5F-1, AP1AR, HYLS1, RDH10, NEUROD1, GNL3L, ANAPC15, LRRC71, SIDT1, CMIP, KPTN, RFESD, FAM131B, BBC3, JPT1,
SACK1A, SH3GL2, MIR345, ARL15, MIR19A, PCLO, GFM2, PSMD2, KPNA1, COQ4, ANKRD20A2P, ANKS1A, GLRX, CCDC28A, CTCFL, ASTE1, LTV1, DPP3, FAM117A, DDX52, GPC1, RIMOC1, RTL8C, DCAF6, RBM3,
SH3RF1, LYL1, MATN2, ARL13B, MIR3198-2, MMAA, COX7A2L, MSL2, AAMP, ADIPOR1, RNF180, CLINT1, GINS4, SETDB2, CXCL2, ASGR1, AKR1B15, KIF21A, RFNG, SLC45A4, RPS6KC1, LOXL1, FOXO1, CLEC2B, FBXO32,
LINC00526, ABCD4, MAPKAPK5-AS1, GAREM1, MACC1, ELAPOR2, C1orf50, KCND1, SLC12A4, SERPINE2, RAB12, ASPNAT, FAM217B, NOL11, SNORD104, MED11, G3BP2, NECAB3, EXOSC4, OAZ2, IRX5, LOC100506083, CCDC34, SCGB1C1, HEY2,
PUS7, CIB2, DST, NIPAL1, PPP1R12A, PHLPP1, LRCH4, ADAM12, SKA1, SNORA17A, TENT4A, SCIN, FBXO31, EPC1, COA8, RORA, DYNLRB1, POMP, FAM3C, FBXL19-AS1, ECI2, C10orf95, MIR936, C9orf72, ING4,
IK, PRC1, MIR29C, NOD1, C1orf87, GTF2E2, LOC643733, BRIP1, SNORA57, C1orf159, RPS14, KIF18A, CEP290, MIR4727, RALGAPB, DYNC1H1, ABHD2, GRHL2, DNAAF8, KITLG, HAUS3, SCPEP1, MIR770, H3C10, LOC100272217,
SEMA4C, MOK, SPACA9, MYO6, DENND11, NDNF, MACROD2, GPCPD1, MYCNOS, INF2, ANGPT1, NTMT1, CFAP184, PPARG, MIR615, RBM14, PDGFA, MARCHF9, LAP3, RBM22, HCFC1R1, PPIL6, DHX58, BBS2, PIGA,
ITPR2, ANO6, MMAB, SNORA27, LINGO1, MIR4257, OCIAD1, CAST, RIPK4, LIG4, SLC25A27, HSD17B11, CST3, LONP1, KIF3C, NR5A2, FAM43A, POLR2F, CYB5A, SLC25A12, FBXO43, ETHE1, KICS2, MAD1L1, ABCC3,
EEIG2, ATXN1, CCDC149, HOPX, FAM32A, SNHG28, INCENP, MED31, LRSAM1, CACFD1, C17orf75, OPN3, PIGH, NIT2, LOC389247, KCNH4, FBXL3, MORC2, DLX2, OR4B1, AFMID, PSMA4, MIR181A2HG, FAM24A, HDHD5-AS1,
MRPL46, CEP72, PURA, EIF4EBP1, EXOC6B, ELAVL1, DRAM2, MEPCE, BCL2L12, EIF6, LAPTM4A, SENP2, NSG2, C20orf96, PLAUR, FBXL7, VCF1, POLR3H, GUSBP1, LIAS, LINC00324, PHF6, CORIN, LOC100289511, DNAH1,
BRAT1, GNAL, CXCL17, PPA2, CCDC22, SERTAD3, CEP95, DYNLL1, SANBR, RAB26, CYRIB, PLEKHH1, MIR3960, EFNA4, DENND1A, MRPL43, C15orf40, FOXK1, SETD1A, ADRA1D, DYRK3, LEO1, BPNT2, GATA2, FCER1G,
NTSR2, RPL32P3, LOC150776, APOBR, CNOT3, MYO1B, CD9, QRICH1, ADAP1, CLDN25, SGO1, CENPT, NLN, HAPSTR1, CLPX, LINS1, OR5AN1, SLC35B3, DUS3L, ATG2B, LUC7L, CEP126, SIRT1, GGCX, LOC155060,
DHRS7, LAD1, IL18, MRPS5, FAM86C1P, CCAR1, CDK6, PFDN5, INSYN2B, MTHFS, LOC100506368, MIR4289, HABP4, C11orf71, FAF1, GXYLT2, BICD1, MIR92A1, MIR4785, MIR133A1, HMGB1, C22orf39, GPR160, BLOC1S5, GDF5,
PAAF1, LOC400927, MYCN, AKIP1, ANKRD39, IQGAP1, SIRT3, AAA1, PPP2CA, MYBL2, ALPK1, CCDC66, PSMB2, NXN, DNAH6, FER, KSR1, SNORD49A, ATP2A1, HMGXB3, SAMD12, AP2A2, PTPN1, NDUFS4, FAF2,
DNLZ, PAN2, PLXDC1, RCE1, IDNK, ATP11A, MVD, MIR320A, PPM1M, CEMP1, SLCO5A1, MAP7, S100A6, NAA20, POLL, ARMC1, NUP62, FNDC3B, MRPL57, HECTD2, NFKBIB, BRCC3, PPHLN1, IPO8, CALB2,
MANEAL, SH3PXD2A, DOK7, PAQR8, SEC11C, MIR3655, C11ORF48, HPCAL4, MN1, H3C3, GRAMD2B, RALGDS, PRRC2C, ACHE, CPT1A, RNASEK, LARP4, MIR3189, NUDCD1, METTL2A, FGFRL1, METTL16, PRKAA1, VPS26C, P2RY6,
PCDHA5, FN3KRP, SERTAD4-AS1, SNORD18A, LOC100128288, NRBP1, MIR3939, AP5M1, LRRK1, CSTF2T, DHRS4-AS1, EPS15L1, NKAP, SELENOK, MBOAT7, GCN1, POLD3, AMIGO3, CYP27B1, C1orf53, PPP1R9B, CLEC2D, SNORD37, ASPN, RNASEL,
GADD45G, TMEM277P, RASL11A, SLC30A5, CCDC47, FAT4, EPHA4, COX11, MEGF8, NUDT2, AGO4, FBXO4, FIG4, LRRC23, OSMR, NAA40, SNORD78, MRPL40, RELT, MIR4757, DERL1, LRRN4, RNASE7, CEP120, DGUOK,
LOC100505715, SAR1B, ADD2, MAGOHB, COX20, NONO, MEMO1, CYB5R5, MCM9, ERLEC1, ASAH1, MTMR9, SERPINH1, EVI2A, ARAP2, ACTN4, AXIN2, MIR4305, PPIH, CD48, SFT2D3, MED4, GOLGA4, RPL18, CREB3,
METAP2, RPL7L1, EEIG1, DNAAF1, FBXO27, SNORD22, MRPL17, SASS6, MVB12A, POLR3A, FZD9, RSL1D1, RUVBL2, SNORD77, CCDC82, DOHH, HS3ST3B1, FGFR1, NUCKS1, ITSN2, HNRNPA1P10, MAK, PSMG3, RBM33, RPP40,
CBR3, H2BC7, PROSER3, PANK2, ICAM1, PRMT8, HEATR5B, LOC647323, PRICKLE3, BCO2, CORO1C, MIR4767, GOLT1B, PAK2, MIR4653, LINC01963, SETD2, CYP2U1, GSPT1, SAMD11, CDH13, CCR10, CXXC5, ATP1A4, SMTN,
DIRAS1, BBIP1, NUDT16L1, PEX5, HAUS6, PEX1, GALNT14, SLC20A2, ATAD1, PATL1, SEMA3C, NPHP3, BOK-AS1, PPP1R42, SLC1A3, FXYD3, WDR97, ACOX3, CNTN1, HIGD2A, RAB11FIP1, PSME1, MB21D2, B3GALNT2, CRY1,
MIR4651, POMT1, SNORD83B, CYTH2, AQP11, NRAD1, COG3, SLC23A2, FAM171A2, HSPB6, GLCE, PUM3, LOC646999, POC1A, CBS, PKN2, LMO1, CYP7A1, RTKN2, GNPTG, FAM218A, HR, PLPP5, GLYR1, CIMIP6,
FUBP3, NDUFB11, MTARC2, HPRT1, MAPK14, MTFR1L, INAVA, CDC42, DIABLO, RBM6, DCTN4, CDCA3, KIT, MTF1, LYVE1, SNORD82, CTNNB1, GRSF1, NRSN2, ARHGEF10, JMJD7-PLA2G4B, FPGS, EHF, FBXL15, RAB11B,
BIRC3, FAAH, LOC648691, BORCS5, RPL21, POGLUT1, SMG5, POLR3E, HDGFL2, ATP6V1B2, H3C4, PABIR1, RAB33A, RHPN1-AS1, PALS1, ACAD10, LIN54, SLC7A5P2, ARPIN-AP3S2, SLC9B1, SGK3, CHD1L, PLA2G4C, CABIN1, RNU5E-1,
DDX59, GTF2A1, DSCC1, NEURL4, ARHGEF28, MALAT1, CFAP52, PGK1, MIR4665, EHMT2, HOXC5, MED17, EYA1, CCT5, MIR155HG, KLHDC8B, LOC145783, RAI1, EMP1, CORO1A, ATP10A, PHF20L1, FAT2, HOXC13, CORO2B,
CCDC32, SH3BP2, SIN3B, LOC284080, MIR3656, GRPR, LOC100132356, PPP1R3B, INKA2, FBXL2, SHISA4, MICOS13, ACOX1, NCBP1, B4GALT7, MROH2B, BCAM, PGAP3, PRTFDC1, NEK4, LIX1, ABTB2, CHEK2, PLD6, SIRT5,
DIS3, ANK2, C5orf46, COQ5, PNPLA2, H3-3B, MRPL14, NUP133, RLIM, PTCD1, NUP93, CITED4, RAMAC, PROSER2, SDC4, DUSP5, IGFBP4, CARMIL1, POLDIP2, CAB39L, RMRP, DSCR8, CFP, PARD6B, GUSB,
SNORD61, HASPIN, PSMC3IP, ADCY6, FASTKD2, SACK1B, AJUBA, DEPTOR, DENND6A, MIR3936HG, MUL1, GATA6, DKFZP434J0226, FLII, GRPEL2, HEATR5A, KLHL23, ENDOD1, NELFE, RND3, MIR3115, ANKRD20A11P, EIF4ENIF1, LINC00114, HSD17B4,
MOCOS, ADGRA2, POMT2, H3-3A, LOC285629, BHLHE40, CEP112, RYR1, CCDC63, PMEL, MAPK8IP3, SNAPC5, PROP1, KBTBD11, FANCG, IRX3, RNF25, SNORD26, RFC1, NSFL1C, COL1A2, DYNLRB2, MSANTD3, BCKDHA, COG5,
H2BC6, HDAC11, MIR548C, POM121, PCYOX1, DPH3, RNU5D-1, GAS2L3, MYO1H, MIR933, CARF, MIR200C, HOMER3, RAD17, APPL2, SACK1D, OTUD3, ATP8B3, H2AJ, KIAA1217, GLMP, DSCR9, CFAP119, DENND10, FIP1L1,
NCAPG2, FTH1, EPB41L5, RFWD3, SCG2, ITGAV, PARN, FUCA1, RHEB, NPR3, RAD52, MIR137, ISL1, ATP5IF1, ISOC2, EPHX4, H1-10, DNAH7, BRCA2, NENF, NOP14, GDF9, HARBI1, SLC9A3-OT1, C2CD4D,
NEK2, HIVEP3, GPC3, DKK2, LZIC, KCTD8, PABPC4L, MICOS10, CFH, DHFR, RPL36AL, CITED2, MIR563, APPBP2, ARL6IP1, SERF2-C15ORF63, DDX55, FOXN3, C9orf43, ADORA2B, GSTM4, NDUFA3, PLAT, MIR30B, SBK1,
HMCES, SCML1, DAGLB, COMMD2, GTF2H1, EIF4A3, NUP62CL, PRKCG, SLC49A4, SLC43A3, RAB40C, BHLHE41, MTMR10, FHAD1, LOC646938, POLR1B, BTBD10, KDELR1, AKT1S1, AKAP1, RBM46, DQX1, EIF3D, LINC01600, GLDC,
SLC30A6, LINC03033, MIR4774, CKAP4, B3GAT2, KBTBD6, SNORD113-7, MET, PPP1R3D, FAM89B, BRD7, ERV3-1, HEXA, PLK2, CEP76, DHX30, BLOC1S4, LOC554206, CDKN2AIP, SFRP1, PTPMT1, PREPL, RPL7A, FBXO16, MARF1,
MIR3615, SFTA1P, GSDMC, DNAJC11, SH3RF3, LOC399815, CLIP1, BPTF, KRTAP1-5, SETD9, ADAR, SMYD2, CMTM3, SNCAIP, LOC400548, NBL1, COP1, CZIB, SLC5A3, WASHC4, MIR132, NEGR1, LRIF1, MIR3925, BMP2K,
MAGT1, CCDC77, RAD9B, SFXN1, GALNT9, ART4, ADAT1, NPRL3, P3H4, HTR7, HSPH1, PSMA7, PSMC3, EOLA2, GGPS1, MBLAC2, PRRT2, OAT, NCEH1, CHMP6, RABEP2, QTMAN, NUS1, RAD23B, GPALPP1,
EIF5A, PLEKHF2, ATIC, CAPN1, LINC00467, SEMA7A, INTS12, HIC1, ASNS, SCAND2P, EEF1D, NUP98, RP9, COPB1, DNAAF5, CC2D2B, SLC48A1, HTR1E, RNF38, CLTC, DOCK7, MRPL23, GLA, BNIP2, JMJD8,
FIBP, FA2H, ABHD12, MATCAP2, AHNAK2, REPS1, FBL, NMRAL1, REPIN1, PLPP3, ACAD8, HTATSF1, MIR4511, DNAJC9-AS1, PFKFB3, NDRG3, PTMA, C8orf82, SNORA84, CASP8, MAPK1IP1L, LOC284023, KDM5B, CLCF1, DDI2,
C8orf58, PALS2, PEG10, GPRC5A, RUVBL1, MESP1, CLEC11A, ETFDH, IER3, AIMP1, SNHG7, DENND4B, DUSP18, MOGS, ORMDL1, NSMCE3, LAMP2, ERMP1, HDX, SNORD116-10, SERPINI1, RARS1, LOC100507564, CTDSPL2, PCDHB12,
EVL, MMP7, MIR1282, PRKCQ, PAFAH1B3, GOLM1, SLC8A1, FAM47E, OGA, GINS1, DCT, CHSY3, EMBP1, SLC3A2, CDK1, GABARAPL2, MRAS, MRPL48, BLID, EVPLL, MTMR12, QPCTL, FAM120B, HPSE, AK8,
RFLNB, ECI1, MASTL, MTMR11, PPP1R3F, AMDHD1, GCAT, CPNE8, MAVS, DNAJC4, PARVG, PPM1L, ITGA7, RPL14, IRAK1, DNMT3A, ADD1, SAMD1, NDUFAF1, SDK1, RHOT2, SGF29, OGFOD1, DEUP1, ACTR3,
ANKRD28, OR2T11, ETFRF1, DNAJC14, REM2, SLC15A4, C2CD5, LRRIQ1, APOO, NME7, ABCC10, FOXO3, RIOX1, ARRDC1, GLI1, POP1, NCOR2, IPO11, CNNM2, PDZD8, MED13, LOC100287944, DNAJC16, GNAI3, ELL3,
IQCC, RUSC2, SNAPC2, CCDC159, MAPKAP1, KCNE1, H2AC16, RSPH1, DACT3, PACS1, DNAJC13, MIR4453, MAP3K12, KNTC1, ARL14EP, RAB24, GALNT4, RNF217-AS1, IRX4, LOC642236, PLAAT1, SNORD114-6, ACOT9, MED26, C1orf216,
FAS-AS1, GFER, GIT1, GPD1L, LIN37, PAM, GUSBP5, AP1G1, ELAC1, CCDC89, RBM17, DUOXA1, MT1DP, EMB, PAFAH1B1, MYLK-AS1, NIPA1, CTTNBP2NL, DLD, OR8G1, MED7, INPP5K, ARL6IP6, DNALI1, GLOD4,
RB1CC1, HPS5, MBD6, P2RY2, ANTKMT, HYOU1, CYRIA, SNORA70, RAD18, CAPN6, APOL2, KRTCAP2, CNDP2, CENPC, DHX34, ARID1A, GAA, ADPRM, HOXB5, SMYD5, CBX5, SEC23A, KIFBP, SLC7A6, ATXN1L,
MRPS6, IL11RA, MAML3, CCDC7, MAN2A2, SLC71A2, RNF115, SNORD126, PHF2, NBEAL2, SECTM1, IRF2BP1, CTBP2, LSS, MORC4, RBFOX2, SEM1, RSPH3, ELP4, SLC67A1, NCOA5, SLU7, DAAM2, CHM, QPRT,
MTMR3, PRPF38A, R3HCC1L, ZSWIM9, CDK14, AP2M1, IL13RA1, BDP1, DNAJC10, ARG2, SIPA1L2, PAF1, PYCR2, BRF1, SEC62, LIMK2, HMOX2, MGMT, SMAP1, EBF2, DERL3, NEU3, NFE2L1, SAMD4A, CDRT7,
COPG1, PRKACA, DLG1, ATPAF2, SNORD38A, CNOT1, GTF2IRD2, SH3TC2, BTD, NOCT, RRP7BP, SNORA52, SH3BGRL3, PPME1, REEP4, QKI, CALM1, CKAP2, ABCB6, CPSF7, LOC729609, KCNK10, DHCR7, SGPP2, SIKE1,
MMGT1, CREBBP, ATP6V1E1, ATP5PO, RPS6KA5, SMC1A, ARHGDIB, ICAM5, PRR11, MAP4, LDB1, OTULIN, ACSM4, NMRAL2P, ANKRD13D, SLC7A2, DUSP14, GNAT1, AANAT, RNH1, ABCA6, SNORD54, DEFB124, RAB36, RMDN1,
ITPRIPL2, KLHL7, SEPTIN9, SNORD113-1, L2HGDH, EDF1, DCAF8, SIL1, GUCY2EP, ABCC4, GJA10, TMEM94, RASA1, KCTD17, HOXA9, ECE1, ADGRB2, POLR2J3, MCM2, SENP5, ORAI1, RPL12, MIR3178, IL6R, P4HA3,
GTF2E1, GLIPR1L2, CCDC125, SHLD1, IRF8, SIT1, POPDC1-AS1, PLAC8, MAZ, GSK3B, SEC14L2, MCOLN1, ATP1B1, MTRR, CGAS, CSF3, REEP6, CERS2, RAB3IP, C14orf119, NACC1, NDUFA6, PTPN21, MYG1, SNHG5,
ACTL6A, ATG14, OSBPL3, SLMO2-ATP5E, ADGRG1, RMI2, NANOS1, RPS15, ANKRD63, ITGA3, CYBB, LRGUK, CCDC116, HGS, HERPUD2, KAT6B, C11orf42, SMAD5-AS1, NAB2, IFT80, RNU4ATAC, GPSM2, IL17RC, PDAP1, CXXC1,
WDCP, AAAS, LRRC58, H2BC10, IGHMBP2, DENND5B, B4GALNT4, MAP3K11, ANKRA2, CFAP45, MRPL49, SNORD1C, H2AC14, GRB2, NARS2, LPP, MRPS2, SNORA11B, HNRNPA2B1, GKAP1, SNORD124, MID1IP1, DZIP1, TOP6BL, ASB9,
CRAMP1, CYP24A1, IGFLR1, C19orf33, MICOS10-NBL1, KIF11, SCFD2, CCDC12, NDC80, MIR4699, ATP6V0A1, GAD1, PPP2R5B, LAS1L, GALNT7, SLC38A1, KDM2A, BCL2, ARL17A, DECR1, MVK, MIR92B, SARAF, EDAR, GTPBP1,
ADD3, ATP6V0C, RPS18, KCNC1, C14orf93, ALKBH4, POLE, PDHB, CFAP97D1, NPR1, DALRD3, KLF9, DEPDC5, CARM1, LINC02872, LOC100128682, KCNB1, SLC22A4, IRX1, METAP1D, ANKZF1, DNAJA2, BRD3, SCAMP5, PHF13,
RPE, PMS2P5, LINC00474, BTBD7, MARCHF3, MIR3650, MRPL35, PCTP, PIGC, COL4A5, MIR3684, KIFC3, SEMA3F, ARL5B, ADM, MAPK6, HPCAL1, POLR3F, TMT1A, OAZ1, MIR4515, RTP3, GMDS, GDF11, KIN,
FLT1, MAP3K7, PRSS35, LINC00339, ACSL1, CDH9, SEMA3D, GTF2IRD1, PMS2P3, TWNK, MIR4442, SMAD7, PEAK1, REXO2, MAD2L1, LINC02870, IDO1, PAQR5, EEF2KMT, GRK4, CD248, DYRK1A, ALDH18A1, LINC00235, MIR638,
RSPRY1, MIR664A, CSK, RAB8A, LIX1L, KRTAP21-3, BRS3, LPXN, PRO0611, RNF40, ARK2C, EXT1, IST1, ANXA1, GNB4, TSLIG3B, POLI, MAGIX, ARMC10, CDT1, GPATCH2, C2CD2, ALKAL2, PSMA1, PPP3CA,
FBXO11, C1orf210, FCRLA, ARFGAP2, SLC25A4, PICALM, PSCA, CTSD, CLMN, SETDB1, LAMA3, CNNM4, C1GALT1, FLACC1, APOC1P1, MDM2, CCSER2, PSMD13, PRPF38B, C7orf25, AUNIP, PODNL1, HDAC2, LDLR, RBMX,
ARAP3, LIPG, MMP14, DHX36, QSER1, PGS1, ZNG1C, NFATC1, CAVIN3, MIR1236, PAQR4, ECPAS, CLECL1, GNAI2, ERCC8, ELAC2, DCPS, RINT1, ERBB2, MIR4492, PPM1K, IFIH1, DNAI1, MGC45800, NAGA,
MOV10, FTLP10, ARID4B, PRKCH, ADGRE2, FIS1, SLC39A11, MIR612, MIB2, MIR548AD, FABP5P3, IER5L, CMTR2, PABPC4, ATP5MG, MSRB3, CKB, GRB7, SLC2A3, CIRBP-AS1, NTAN1, POPDC3, JRK, H2AC11, PIGS,
MIR3692, FLT3LG, COPS8, SNAPC1, RND1, DCAF16, DCXR, CCDC6, DPM2, CALU, RIF1, PSMB4, PLEKHJ1, ALPL, C1QTNF7, MEAF6, SMAD5, MLH3, RECQL, PEX2, MIR24-2, PSEN1, CLTCL1, CATSPER2P1, ACSF2,
PDGFC, BCL2L13, ERGIC1, SLC25A38, PRPF18, EIF2AK4, RHOBTB3, NR2C2, FKBP8, FADS3, CAPG, ING5, LNPEP, BANP, DNPH1, NDUFS7, SCN2A, ANKRD35, DDX20, ACD, HDAC8, SNORD45A, RPS2, CKAP5, MAP2K7,
PBDC1, HIVEP2, CYTIP, HNRNPU, EIF3L, ANGPTL2, ABI3BP, MAP3K1, NFE2L2, SLC39A7, DNAJB11, OIP5, ICOSLG, HMBOX1, SEC11A, H2AC17, NETO2, ATP5MC2, MLKL, GSG1, PIGM, HMGN2, GASK1A, FAAP20, DPYSL3,
CFAP20DC, ACTR3C, DUSP1, CSN2, RAPGEF1, SNORD74, MYLK4, RIMKLB, NAXE, NHEJ1, PTCD3, CYB5R4, SGCE, KRT5, CC2D1B, LURAP1L, HEXIM2, HGFAC, FOS, HPVC1, FBXW9, MCU, BTC, DCP2, POU4F2,
CFLAR-AS1, FASN, CHMP2B, OR10J3, BOP1, DOP1A, LHFPL2, HTATIP2, ANKRD18B, GCC1, CTCF, ASF1A, SAMD13, MIR3621, AAR2, PPP1R10, SLC25A25, PTPN12, MLXIP, SLC46A3, DAZAP2, P4HTM, MAPKAPK5, P2RX6, PVR,
KLHDC9, EAF1, GYS2, PGP, MIR618, SAT1, NQO1, BCL9, DPY19L3, KLC4, NDUFC2-KCTD14, LIMS1, FBXL17, RPL4, LRP1B, CCNB1, HSD17B10, NSMCE1, SIAE, CIBAR1-DT, PRXL2A, SLC25A32, LMAN1, FAM177A1, S100A8,
NDUFB2, MRPL16, PRR5-ARHGAP8, LRRC49, HCG18, CASZ1, HSP90AB1, S100A9, GTF2H5, GLB1, PMF1-BGLAP, HCCS, INTS4, BCL6, FAT1, NARS1, LHX2, SNORD73A, EGLN2, COL8A1, CLHC1, PIK3R1, SNORD114-25, MTRNR2L6, NCAPD3,
SLC25A1, ESPN, IFT52, SDR16C5, ATG4B, DKFZP586I1420, ARHGAP19, APP, SNORD21, FMR1, PPM1N, MIR1304, POLR3GL, FAM133B, ARHGAP33, CYB561A3, GINS3, CTSZ, HAT1, MKRN2, ACAD9, SNORD114-7, ABLIM1, PPM1F, UTP4,
HIPK2, EBNA1BP2, INO80B, SEC22C, MYADM, GTF3C4, ENPP2, HSPE1-MOB4, CSF1, FANCE, SBF1, MIR4522, GPM6B, DNAJB6, LIPT1, CDCA2, HS2ST1, COL16A1, ITGA10, CYP2R1, EFCAB12, GALNS, PRMT1, BUB1B, MCM6,
EME1, SNAP25, HSPD1, BAZ1B, PBRM1, NDC1, PTN, PSMD11, POLA1, CASD1, DGCR6, KIF5C, GAB1, SNORD60, BORCS7-ASMT, HMX3, DDIT3, PRKAR2A, NCOA4, KY, CCDC144BP, ANKRD26, ADAMTS1, GOLGA1, GIN1,
INTS2, ATAD3A, AHCTF1, SCARA3, DDB1, MTHFD2L, MAF1, PCDHA12, BEND6, RPL38, NCAPH2, C6orf89, MIR2682, SLK, LINC01588, MEF2B, CDC5L, PHYKPL, EPOP, CHPF2, H2BC5, PARP9, PPP1R3C, CLDN16, AGR2,
CPE, ADSL, LANCL2, IL1RAP, OMA1, RFX1, ELOVL6, PLEKHA2, RCN1, PACSIN2, MIR3945, STN1, PARVB, ADAT2, BATF3, BRSK2, KIF4A, CDH1, MIRLET7I, CRNKL1, MECOM, MYLIP, PRH1-PRR4, C12orf71, NUDT4B,
B4GALT5, MESP2, ANO8, PUM2, RPUSD3, ADCY9, DUS4L, ASCC1, PRRT1, NR3C2, LOC100507634, RRAGC, NDRG1, LHFPL5, RHBDF2, LOC100507462, JMY, MLYCD, PARM1, SDAD1, GOLM2, GRHL1, OR7A5, FZD6, BLTP2,
ASS1, ATP6V1D, NFKBIA, FKBP1B, SLC4A2, JMJD4, CCNA1, DUSP2, PCP4L1, IQUB, H2BP2, LENG1, ATF4, RPS27L, NR2F1, ELK4, NUDCD2, RNF167, PSMD5, PRRG4, PIGP, NYAP1, C3orf52, CXCL14, BMP2,
SMPD3, DIMT1, DHX9, CD55, MIB1, CORO7-PAM16, CRPPA, OR5H2, AGBL5, ENTPD3, MST1, SHTN1, ARHGEF17, MKRN1, CCDC169, HNF1A, CBLN2, SLC6A4, SARNP, MICALL1, ITPA, PRRC2A, SMCHD1, POLR2J4, AKR1A1,
MRPL38, VIRMA, IL21, PACRGL, NRDC, B3GNT1, LYPLA2, LARGE2, SLC27A2, RPL37, PLTP, HCRT, ACE, CPLX2, KLHDC4, LINC02913, MAP3K6, ADAMTS16, AHI1-DT, KRR1, LOC100128531, MIR210HG, MGC12916, ARHGAP12, HBP1,
CLOCK, RBM8A, FXYD5, COASY, NDUFAF2, NFIA, ANKRD12, H1-3, FABP5, PACS2, RRP15, CAV1, CPQ, DEGS1, RAB15, GINS2, FANCA, SNAP47, PRDM2, FKBP1A, RPS6, RIOK3, SMAD1, PNMT, CCT2,
ESCO1, CSN1S2BP, LRATD2, DICER1, DICER1-AS1, RUNX1, COQ8A, OR8B12, HYAL2, FNBP4, COL27A1, ATRN, NFS1, MAP1LC3B2, SF3B5, SHC4, SENP6, ACTMAP, OR52D1, XTBD1, FAU, RNF103, DLX4, OR10P1, ANXA6,
LDHA, MAPT, ARFGEF2, INSL4, EIF3M, ANKRD18A, BLOC1S2, MEN1, CNN3, RNF4, NGLY1, SNORA44, MARVELD2, LDAH, CPNE2, GSK3A, ITLN2, FBXL19, OR4C45, SLITRK3, YJU2
